# neural tube (part 1 of 3)

Organism: Danio rerio
Source: Alliance of Genome Resources curated wild-type expression
Aspect: zebrafish anatomy
Further genes annotated only to more specific terms: 600

Portion of tissue that is the cavity-containing primordium of the central nervous system, developing from the neural rod in the late segmentation period.

Genes expressed here (841):
- aacs: (Segmentation:26+ somites, RNA in situ); (Segmentation:14-19 somites, RNA in situ); 2 more
- abca1a: (Segmentation:14-19 somites, RNA in situ)
- ache: (Segmentation:26+ somites, RNA in situ); (Pharyngula:Prim-5, RNA in situ); 1 more
- ackr3b: (Segmentation:14-19 somites, RNA in situ); (Segmentation:26+ somites, RNA in situ); 2 more
- aclya: (Segmentation:26+ somites, RNA in situ); (Pharyngula:Prim-5, RNA in situ); 2 more
- acsbg2: (Segmentation:20-25 somites, RNA in situ); (Pharyngula:Prim-5, RNA in situ); 2 more
- adam8a: (Segmentation:14-19 somites, RNA in situ)
- adcyap1a: (Pharyngula:Prim-5, RNA in situ) PMID:12483690; (Segmentation:14-19 somites, RNA in situ) PMID:12483690
- adka: (Segmentation:26+ somites, RNA in situ); (Pharyngula:Prim-5, RNA in situ); 1 more
- agrn: (Segmentation:26+ somites, RNA in situ) PMID:17110391; (Segmentation:26+ somites, RNA in situ); 2 more
- ahcy: (Segmentation:14-19 somites, RNA in situ)
- ak4: (Segmentation:14-19 somites, RNA in situ)
- ak7b: (Segmentation:20-25 somites, RNA in situ); (Pharyngula:Prim-5, RNA in situ); 1 more
- akap12b: (Segmentation:20-25 somites, RNA in situ); (Pharyngula:Prim-5, RNA in situ); 1 more
- alcama: (Segmentation:20-25 somites, RNA in situ) PMID:10102505; (Segmentation:14-19 somites, RNA in situ); 1 more
- alcamb: (Segmentation:14-19 somites, RNA in situ) PMID:16750657; (Segmentation:20-25 somites, RNA in situ); 1 more
- aldh16a1: (Pharyngula:Prim-5, RNA in situ); (Segmentation:20-25 somites, RNA in situ); 1 more
- aldocb: (Segmentation:26+ somites, RNA in situ); (Pharyngula:Prim-5, RNA in situ); 1 more
- amotl2a: (Segmentation:14-19 somites, RNA in situ)
- amph: (Segmentation:20-25 somites, RNA in situ)
- angptl2b: (Segmentation:26+ somites, RNA in situ) PMID:15939380
- ankmy2a: (Segmentation:10-13 somites, RNA in situ) PMID:25077969; (Pharyngula:Prim-5, RNA in situ) PMID:25077969
- anos1a: (Segmentation:20-25 somites, RNA in situ); (Segmentation:26+ somites, RNA in situ); 1 more
- aopep: (Segmentation:26+ somites, RNA in situ); (Segmentation:14-19 somites, RNA in situ); 2 more
- ap3b1a: (Segmentation:26+ somites, RNA in situ); (Pharyngula:Prim-5, RNA in situ); 1 more
- apc: (Segmentation:20-25 somites, RNA in situ); (Segmentation:26+ somites, RNA in situ); 1 more
- apela: (Pharyngula:Prim-5, RNA in situ) PMID:24316148
- apoeb: (Pharyngula:Prim-5, RNA in situ); (Segmentation:26+ somites, RNA in situ); 1 more
- appl1: (Pharyngula:Prim-5, immunohistochemistry) PMID:18455989
- arfip2a: (Segmentation:14-19 somites, RNA in situ)
- arhgef2a: (Segmentation:14-19 somites, RNA in situ); (Segmentation:20-25 somites, RNA in situ); 2 more
- arl3a: (Segmentation:14-19 somites, RNA in situ)
- arnt2: (Segmentation:14-19 somites, RNA in situ) PMID:12151636
- ascl1a: (Segmentation:20-25 somites, RNA in situ); (Segmentation:26+ somites, RNA in situ); 1 more
- ascl1b: (Segmentation:20-25 somites, RNA in situ); (Segmentation:26+ somites, RNA in situ) PMID:16784739; 2 more
- atic: (Segmentation:26+ somites, RNA in situ); (Segmentation:20-25 somites, RNA in situ); 1 more
- atoh1a: (Pharyngula:Prim-5, RNA in situ) PMID:22466506
- atoh8: (Segmentation:14-19 somites, RNA in situ) PMID:34120256
- atp1a1b: (Pharyngula:Prim-5, RNA in situ); (Segmentation:20-25 somites, RNA in situ); 1 more
- atp1a3a: (Pharyngula:Prim-5, RNA in situ); (Segmentation:26+ somites, RNA in situ); 2 more
- atp1a3al (ATPase Na+/K+ transporting alpha subunit 3a, like): (Pharyngula:Prim-5, RNA in situ); (Segmentation:14-19 somites, RNA in situ); 2 more
- atp1a3b (ATPase Na+/K+ transporting subunit alpha 3b): (Segmentation:20-25 somites, RNA in situ); (Segmentation:26+ somites, RNA in situ); 2 more
- atp1b2a: (Pharyngula:Prim-5, RNA in situ); (Segmentation:26+ somites, RNA in situ); 2 more
- atp1b3a: (Segmentation:14-19 somites, RNA in situ); (Segmentation:26+ somites, RNA in situ); 2 more
- atp1b3b: (Segmentation:26+ somites, RNA in situ); (Pharyngula:Prim-5, RNA in situ); 1 more
- atp6v0ca (ATPase H+ transporting V0 subunit ca): (Segmentation:20-25 somites, RNA in situ); (Segmentation:26+ somites, RNA in situ); 1 more
- atp6v0cb: (Pharyngula:Prim-5, RNA in situ) PMID:19005681
- atp6v1b2a: (Segmentation:20-25 somites, RNA in situ); (Segmentation:26+ somites, RNA in situ); 1 more
- atp7a: (Pharyngula:Prim-5, RNA in situ) PMID:16890543
- axin2: (Pharyngula:Prim-15, RNA in situ) PMID:17678853; (Segmentation:20-25 somites, RNA in situ); 12 more
- bcat1: (Segmentation:20-25 somites, RNA in situ); (Segmentation:26+ somites, RNA in situ); 1 more
- bcl2l10 (BCL2 like 10): (Segmentation:14-19 somites, RNA in situ)
- bdnf: (Pharyngula:Prim-5, RNA in situ); (Segmentation:20-25 somites, RNA in situ); 1 more
- bhlhe22: (Pharyngula:Prim-5, RNA in situ); (Segmentation:26+ somites, RNA in situ); 2 more
- bicra: (Segmentation:14-19 somites, RNA in situ)
- birc5b: (Segmentation:20-25 somites, RNA in situ) PMID:19323830; (Pharyngula:Prim-5, RNA in situ) PMID:19323830
- bmp16: (Pharyngula:Prim-5, RNA in situ) PMID:19951429
- bmp4: (Pharyngula:Prim-5, RNA in situ) PMID:15753045
- bmp5: (Pharyngula:Prim-5, immunohistochemistry) PMID:39297504
- bmpr1ab: (Segmentation:14-19 somites, RNA in situ) PMID:25058015
- boc: (Segmentation:20-25 somites, RNA in situ); (Segmentation:20-25 somites, RNA in situ) PMID:15776441; 3 more
- bokb: (Segmentation:20-25 somites, RNA in situ); (Segmentation:26+ somites, RNA in situ); 1 more
- brd2a: (Pharyngula:Prim-5, RNA in situ) PMID:18402692
- btbd6b: (Segmentation:20-25 somites, RNA in situ); (Segmentation:26+ somites, RNA in situ); 1 more
- btg1: (Segmentation:26+ somites, RNA in situ); (Segmentation:20-25 somites, RNA in situ); 1 more
- btg2: (Pharyngula:Prim-5, RNA in situ); (Segmentation:26+ somites, RNA in situ); 1 more
- ca16b (carbonic anhydrase XVI b): (Segmentation:20-25 somites, RNA in situ)
- ca2: (Segmentation:26+ somites, RNA in situ); (Segmentation:14-19 somites, RNA in situ); 4 more
- cad: (Segmentation:26+ somites, RNA in situ); (Pharyngula:Prim-5, RNA in situ); 2 more
- calb2a: (Segmentation:14-19 somites, RNA in situ); (Pharyngula:Prim-5, RNA in situ); 2 more
- calb2b: (Pharyngula:Prim-5, RNA in situ); (Segmentation:20-25 somites, RNA in situ); 2 more
- calcrla: (Segmentation:14-19 somites, RNA in situ)
- calm1a: (Segmentation:14-19 somites, RNA in situ); (Pharyngula:Prim-5, RNA in situ); 2 more
- calm1b: (Segmentation:26+ somites, RNA in situ); (Segmentation:20-25 somites, RNA in situ); 1 more
- calm2a: (Segmentation:14-19 somites, RNA in situ); (Pharyngula:Prim-5, RNA in situ); 2 more
- calr: (Segmentation:14-19 somites, RNA in situ)
- camk2d2 (calcium/calmodulin dependent protein kinase II delta 2): (Segmentation:26+ somites, RNA in situ); (Pharyngula:Prim-5, RNA in situ); 1 more
- camk2g1: (Pharyngula:Prim-5, RNA in situ) PMID:17103413
- camkvb: (Pharyngula:Prim-5, RNA in situ); (Pharyngula:Prim-5, RNA in situ) PMID:16450396; 3 more
- cap2 (cyclase associated actin cytoskeleton regulatory protein 2): (Pharyngula:Prim-5, immunohistochemistry) PMID:23022774
- casz1 (castor zinc finger 1): (Segmentation:26+ somites, RNA in situ); (Segmentation:20-25 somites, RNA in situ); 1 more
- cby1: (Pharyngula:Prim-5, RNA in situ) PMID:33131181
- ccdc32: (Segmentation:14-19 somites, RNA in situ) PMID:32307552
- ccdc88c: (Segmentation:26+ somites, RNA in situ) PMID:30948426
- ccna2: (Pharyngula:Prim-5, RNA in situ); (Segmentation:26+ somites, RNA in situ); 2 more
- ccnd1: (Segmentation:20-25 somites, RNA in situ); (Segmentation:26+ somites, RNA in situ); 2 more
- ccnf (cyclin F): (Segmentation:20-25 somites, RNA in situ); (Segmentation:26+ somites, RNA in situ); 2 more
- ccng2 (cyclin G2): (Segmentation:14-19 somites, RNA in situ)
- ccnh: (Pharyngula:Prim-5, RNA in situ) PMID:17287831
- ccnjl: (Pharyngula:Prim-5, RNA in situ); (Segmentation:20-25 somites, RNA in situ); 1 more
- cdc14aa: (Segmentation:14-19 somites, RNA in situ)
- cdc25b: (Segmentation:26+ somites, RNA in situ); (Pharyngula:Prim-5, RNA in situ) PMID:17969147; 5 more
- cdca7a: (Pharyngula:Prim-5, RNA in situ); (Segmentation:26+ somites, RNA in situ); 1 more
- cdh2: (Pharyngula:Prim-5, RNA in situ) PMID:30889190
- cdh7a: (Segmentation:10-13 somites, RNA in situ) PMID:18665394
- cdkl1: (Segmentation:10-13 somites, RNA in situ) PMID:41056017; (Segmentation:20-25 somites, RNA in situ) PMID:41056017; 2 more
- cdkn1ca: (Pharyngula:Prim-5, RNA in situ) PMID:21147088; (Pharyngula:Prim-5, RNA in situ); 3 more
- cdon: (Segmentation:10-13 somites, RNA in situ) PMID:25001599; (Pharyngula:Prim-5, RNA in situ) PMID:25001599; 5 more
- cdr2l: (Segmentation:14-19 somites, RNA in situ)
- cdx4: (Segmentation:20-25 somites, RNA in situ); (Pharyngula:Prim-5, RNA in situ); 3 more
- celf2: (Segmentation:14-19 somites, RNA in situ)
- celf5a: (Segmentation:20-25 somites, RNA in situ); (Segmentation:26+ somites, RNA in situ); 1 more
- cercam: (Segmentation:20-25 somites, RNA in situ); (Segmentation:26+ somites, RNA in situ); 1 more
- cetn4: (Pharyngula:Prim-5, RNA in situ); (Segmentation:26+ somites, RNA in situ); 2 more
- cfap20: (Segmentation:20-25 somites, RNA in situ); (Segmentation:26+ somites, RNA in situ); 2 more
- cfap298: (Segmentation:14-19 somites, RNA in situ); (Segmentation:20-25 somites, RNA in situ); 2 more
- chaf1a: (Pharyngula:Prim-5, RNA in situ) PMID:34365742
- chrm2a: (Pharyngula:Prim-5, RNA in situ); (Segmentation:20-25 somites, RNA in situ); 1 more
- ckbb: (Pharyngula:Prim-5, RNA in situ); (Segmentation:26+ somites, RNA in situ); 2 more
- cldn5a: (Segmentation:14-19 somites, RNA in situ)
- clic4: (Segmentation:20-25 somites, RNA in situ); (Segmentation:26+ somites, RNA in situ); 1 more
- clstn1 (calsyntenin 1): (Segmentation:20-25 somites, RNA in situ); (Segmentation:14-19 somites, RNA in situ); 2 more
- cnn3a: (Segmentation:14-19 somites, RNA in situ)
- cnp: (Segmentation:26+ somites, RNA in situ); (Segmentation:20-25 somites, RNA in situ); 2 more
- cobl: (Pharyngula:Prim-5, RNA in situ) PMID:21129373
- col14a1a: (Segmentation:20-25 somites, RNA in situ); (Segmentation:14-19 somites, RNA in situ) PMID:23325806; 2 more
- col15a1a: (Segmentation:20-25 somites, RNA in situ); (Segmentation:26+ somites, RNA in situ); 1 more
- col15a1b: (Segmentation:14-19 somites, RNA in situ)
- col18a1a (collagen type XVIII alpha 1 chain a): (Segmentation:20-25 somites, RNA in situ); (Segmentation:26+ somites, RNA in situ); 2 more
- col4a5: (Segmentation:14-19 somites, RNA in situ)
- col6a4a (collagen, type VI, alpha 4a): (Pharyngula:Prim-5, RNA in situ); (Segmentation:26+ somites, RNA in situ); 1 more
- col7a1l: (Segmentation:20-25 somites, RNA in situ); (Pharyngula:Prim-5, RNA in situ); 2 more
- coro1b: (Segmentation:20-25 somites, RNA in situ); (Pharyngula:Prim-5, RNA in situ); 1 more
- coro1ca: (Segmentation:14-19 somites, RNA in situ)
- coro2aa: (Pharyngula:Prim-5, RNA in situ); (Segmentation:26+ somites, RNA in situ); 1 more
- coxfa4b: (Segmentation:20-25 somites, RNA in situ); (Pharyngula:Prim-5, RNA in situ); 1 more
- cpm: (Pharyngula:Prim-5, RNA in situ); (Segmentation:26+ somites, RNA in situ); 2 more
- crabp2a (cellular retinoic acid binding protein 2, a): (Segmentation:14-19 somites, RNA in situ); (Segmentation:26+ somites, RNA in situ); 2 more
- crabp2b: (Segmentation:20-25 somites, RNA in situ); (Pharyngula:Prim-5, RNA in situ); 1 more
- crestin: (Pharyngula:Prim-5, RNA in situ) PMID:34365742; (Segmentation:14-19 somites, RNA in situ) PMID:29604249; 2 more
- crip2: (Segmentation:10-13 somites, RNA in situ) PMID:18292601
- csdc2a: (Pharyngula:Prim-5, RNA in situ); (Segmentation:14-19 somites, RNA in situ); 2 more
- ctsf: (Segmentation:20-25 somites, RNA in situ); (Pharyngula:Prim-5, RNA in situ); 1 more
- cux2a: (Pharyngula:Prim-5, RNA in situ); (Segmentation:20-25 somites, RNA in situ); 1 more
- cxadr: (Segmentation:20-25 somites, RNA in situ); (Pharyngula:Prim-5, RNA in situ); 2 more
- cxcl14: (Segmentation:26+ somites, RNA in situ); (Pharyngula:Prim-5, RNA in situ); 1 more
- cxcr4a (C-X-C motif chemokine receptor 4a): (Segmentation:14-19 somites, RNA in situ)
- cxcr4b (C-X-C motif chemokine receptor 4b): (Segmentation:14-19 somites, RNA in situ); (Segmentation:26+ somites, RNA in situ); 3 more
- cyp26a1: (Segmentation:26+ somites, RNA in situ); (Segmentation:20-25 somites, RNA in situ); 2 more
- cyp27c1: (Segmentation:20-25 somites, RNA in situ); (Segmentation:26+ somites, RNA in situ); 1 more
- cyp2p10: (Segmentation:20-25 somites, RNA in situ); (Pharyngula:Prim-5, RNA in situ); 1 more
- cyria: (Pharyngula:Prim-5, RNA in situ); (Segmentation:20-25 somites, RNA in situ); 2 more
- dachd: (Segmentation:20-25 somites, RNA in situ); (Pharyngula:Prim-5, RNA in situ); 1 more
- dag1: (Pharyngula:Prim-5, immunohistochemistry) PMID:21317159
- dapl1b.1 (death associated protein like 1b, tendem duplicate 1): (Segmentation:26+ somites, RNA in situ); (Pharyngula:Prim-5, RNA in situ); 1 more
- daw1: (Pharyngula:Prim-5, RNA in situ); (Segmentation:26+ somites, RNA in situ); 1 more
- dbx1a: (Pharyngula:Prim-5, RNA in situ) PMID:15081375
- dbx1b: (Pharyngula:Prim-5, RNA in situ); (Segmentation:20-25 somites, RNA in situ); 1 more
- dcc: (Segmentation:20-25 somites, RNA in situ) PMID:16028271
- dclk2a: (Segmentation:14-19 somites, RNA in situ); (Segmentation:20-25 somites, RNA in situ); 2 more
- dctpp1: (Segmentation:20-25 somites, RNA in situ); (Segmentation:26+ somites, RNA in situ); 2 more
- dennd5b: (Pharyngula:Prim-5, RNA in situ) PMID:40996562; (Segmentation:26+ somites, RNA in situ) PMID:40996562; 1 more
- desi2: (Segmentation:14-19 somites, RNA in situ); (Segmentation:20-25 somites, RNA in situ); 2 more
- dhrs3a: (Segmentation:14-19 somites, RNA in situ)
- dla (deltaA): (Segmentation:20-25 somites, RNA in situ) PMID:9425133; (Segmentation:20-25 somites, RNA in situ) PMID:22364494; 2 more
- dlc: (Segmentation:20-25 somites, RNA in situ); (Segmentation:26+ somites, RNA in situ); 1 more
- dlg1a: (Segmentation:20-25 somites, RNA in situ); (Segmentation:14-19 somites, RNA in situ); 3 more
- dlg2: (Segmentation:26+ somites, immunohistochemistry) PMID:15660367
- dlg4b: (Segmentation:26+ somites, immunohistochemistry) PMID:15660367
- dll4: (Pharyngula:Prim-5, RNA in situ) PMID:17251261
- dmrt3a: (Segmentation:26+ somites, RNA in situ) PMID:18282142; (Segmentation:10-13 somites, RNA in situ) PMID:18282142
- dmxl2: (Pharyngula:Prim-5, RNA in situ); (Segmentation:26+ somites, RNA in situ); 2 more
- dnaaf1: (Segmentation:10-13 somites, RNA in situ) PMID:18178183; (Segmentation:20-25 somites, RNA in situ) PMID:18385425
- dnaaf4: (Segmentation:14-19 somites, RNA in situ); (Segmentation:14-19 somites, RNA in situ) PMID:23650548
- dnah9: (Pharyngula:Prim-5, RNA in situ); (Segmentation:26+ somites, RNA in situ); 1 more
- dnai4: (Segmentation:26+ somites, RNA in situ); (Pharyngula:Prim-5, RNA in situ); 2 more
- dnai7: (Pharyngula:Prim-5, RNA in situ); (Segmentation:20-25 somites, RNA in situ); 1 more
- dnajb11 (DnaJ heat shock protein family (Hsp40) member B11): (Segmentation:20-25 somites, RNA in situ); (Segmentation:26+ somites, RNA in situ); 1 more
- dnajc5aa: (Segmentation:26+ somites, RNA in situ); (Pharyngula:Prim-5, RNA in situ); 1 more
- dnase1l4.1: (Segmentation:20-25 somites, RNA in situ); (Segmentation:26+ somites, RNA in situ); 1 more
- dnm2a: (Pharyngula:Prim-5, RNA in situ) PMID:26842864; (Segmentation:14-19 somites, RNA in situ) PMID:26842864
- dnm3a: (Pharyngula:Prim-5, RNA in situ) PMID:24643020
- dnmt1: (Pharyngula:Prim-5, RNA in situ); (Segmentation:10-13 somites, RNA in situ) PMID:9986732; 2 more
- dpy19l1l: (Segmentation:10-13 somites, RNA in situ) PMID:40344050
- drc4: (Segmentation:20-25 somites, RNA in situ) PMID:19043402
- drd4b: (Segmentation:14-19 somites, RNA in situ) PMID:16764679
- dspa: (Segmentation:26+ somites, RNA in situ); (Pharyngula:Prim-5, RNA in situ); 1 more
- dtl: (Segmentation:14-19 somites, RNA in situ); (Pharyngula:Prim-5, RNA in situ); 2 more
- dusp1: (Segmentation:26+ somites, RNA in situ); (Segmentation:14-19 somites, RNA in situ); 2 more
- dusp4: (Pharyngula:Prim-5, RNA in situ); (Segmentation:26+ somites, RNA in situ); 2 more
- e2f5: (Segmentation:26+ somites, RNA in situ); (Segmentation:20-25 somites, RNA in situ); 2 more
- ebf1a: (Pharyngula:Prim-5, RNA in situ); (Segmentation:20-25 somites, RNA in situ); 1 more
- edn1: (Segmentation:26+ somites, RNA in situ); (Pharyngula:Prim-5, RNA in situ); 1 more
- efemp2b: (Segmentation:14-19 somites, RNA in situ)
- efhc1: (Segmentation:20-25 somites, RNA in situ); (Segmentation:26+ somites, RNA in situ); 2 more
- efna1b: (Segmentation:26+ somites, RNA in situ); (Segmentation:20-25 somites, RNA in situ); 2 more
- efna5a: (Pharyngula:Prim-5, RNA in situ); (Segmentation:20-25 somites, RNA in situ); 2 more
- efnb3b: (Segmentation:26+ somites, RNA in situ); (Pharyngula:Prim-5, RNA in situ); 1 more
- egr2b: (Segmentation:14-19 somites, RNA in situ) PMID:22100263
- ek1: (Segmentation:20-25 somites, RNA in situ); (Segmentation:26+ somites, RNA in situ); 1 more
- elavl3: (Pharyngula:Prim-5, RNA in situ) PMID:34397384; (Pharyngula:Prim-5, immunohistochemistry) PMID:16893969
- elmo3: (Segmentation:20-25 somites, RNA in situ); (Pharyngula:Prim-5, RNA in situ); 2 more
- emx1: (Pharyngula:Prim-5, RNA in situ) PMID:17692837
- en1b: (Segmentation:26+ somites, RNA in situ); (Pharyngula:Prim-5, RNA in situ); 1 more
- enc3: (Pharyngula:Prim-5, RNA in situ); (Segmentation:26+ somites, RNA in situ); 1 more
- eno1a: (Pharyngula:Prim-5, RNA in situ); (Segmentation:26+ somites, RNA in situ); 1 more
- eno2: (Segmentation:26+ somites, RNA in situ); (Segmentation:20-25 somites, RNA in situ); 1 more
- entpd1: (Segmentation:14-19 somites, RNA in situ)
- epha4a: (Segmentation:14-19 somites, RNA in situ)
- ephb4a: (Pharyngula:Prim-5, RNA in situ); (Segmentation:20-25 somites, RNA in situ); 2 more
- ephb4b: (Segmentation:14-19 somites, RNA in situ)
- ephx2: (Segmentation:26+ somites, RNA in situ); (Segmentation:20-25 somites, RNA in situ); 1 more
- etv4: (Segmentation:20-25 somites, RNA in situ); (Segmentation:26+ somites, RNA in situ); 1 more
- etv5a: (Segmentation:14-19 somites, RNA in situ); (Segmentation:20-25 somites, RNA in situ); 2 more
- etv5b: (Pharyngula:Prim-5, RNA in situ); (Segmentation:26+ somites, RNA in situ); 1 more
- evx1: (Pharyngula:Prim-5, RNA in situ); (Segmentation:14-19 somites, RNA in situ); 2 more
- ext1a: (Segmentation:14-19 somites, RNA in situ) PMID:15614771; (Pharyngula:Prim-5, RNA in situ) PMID:15614771
- ext1b: (Pharyngula:Prim-5, RNA in situ) PMID:15614771
- fabp3: (Segmentation:14-19 somites, RNA in situ) PMID:17480210
- fabp7a: (Pharyngula:Prim-5, RNA in situ); (Segmentation:20-25 somites, RNA in situ); 2 more
- fam222aa: (Pharyngula:Prim-5, RNA in situ); (Segmentation:20-25 somites, RNA in situ); 1 more
- fam49al: (Segmentation:20-25 somites, RNA in situ); (Pharyngula:Prim-5, RNA in situ); 2 more
- far1: (Segmentation:20-25 somites, RNA in situ); (Segmentation:14-19 somites, RNA in situ); 2 more
- fbxo16: (Pharyngula:Prim-5, RNA in situ); (Segmentation:20-25 somites, RNA in situ); 2 more
- fbxw7 (F-box and WD repeat domain containing 7): (Pharyngula:Prim-5, RNA in situ) PMID:22554084
- fez1: (Segmentation:14-19 somites, RNA in situ)
- fgf8a: (Segmentation:14-19 somites, RNA in situ); (Segmentation:20-25 somites, RNA in situ); 3 more
- fgfr3: (Segmentation:20-25 somites, RNA in situ); (Pharyngula:Prim-5, RNA in situ); 1 more
- fibinb: (Segmentation:14-19 somites, RNA in situ); (Pharyngula:Prim-5, RNA in situ); 2 more
- fignl1: (Pharyngula:Prim-5, RNA in situ) PMID:29535193
- flot1a: (Segmentation:26+ somites, RNA in situ) PMID:15690489
- flrt3: (Segmentation:26+ somites, RNA in situ); (Pharyngula:Prim-5, RNA in situ); 1 more
- fndc3a: (Segmentation:26+ somites, RNA in situ) PMID:31527654; (Pharyngula:Prim-5, RNA in situ) PMID:31527654
- foxa: (Segmentation:20-25 somites, RNA in situ) PMID:15647323; (Pharyngula:Prim-5, RNA in situ) PMID:20018846
- foxa2: (Segmentation:14-19 somites, RNA in situ) PMID:24595292; (Pharyngula:Prim-5, RNA in situ) PMID:17065172; 1 more
- foxb1a (forkhead box B1a): (Pharyngula:Prim-5, RNA in situ); (Segmentation:20-25 somites, RNA in situ); 2 more
- foxb1b: (Pharyngula:Prim-5, RNA in situ); (Segmentation:26+ somites, RNA in situ); 1 more
- foxf2a (forkhead box F2a): (Pharyngula:Prim-5, RNA in situ) PMID:25077969
- foxj1a: (Segmentation:10-13 somites, RNA in situ) PMID:20937855; (Pharyngula:Prim-5, RNA in situ) PMID:19840756
- foxn4: (Segmentation:14-19 somites, RNA in situ) PMID:15464224
- fras1: (Segmentation:14-19 somites, RNA in situ) PMID:24244857
- fscn1a: (Segmentation:14-19 somites, RNA in situ)
- fsta: (Segmentation:26+ somites, RNA in situ); (Pharyngula:Prim-5, RNA in situ); 2 more
- fundc1: (Segmentation:26+ somites, RNA in situ); (Pharyngula:Prim-5, RNA in situ); 1 more
- fzd10: (Segmentation:10-13 somites, RNA in situ) PMID:22190638; (Segmentation:14-19 somites, RNA in situ) PMID:23349976
- fzd2: (Pharyngula:Prim-5, RNA in situ) PMID:23349976; (Segmentation:14-19 somites, RNA in situ) PMID:23349976
- fzd3a (frizzled class receptor 3a): (Segmentation:14-19 somites, RNA in situ) PMID:23349976
- fzd7a: (Pharyngula:Prim-5, RNA in situ); (Segmentation:26+ somites, RNA in situ); 1 more
- fzd7b: (Segmentation:14-19 somites, RNA in situ) PMID:23349976
- fzd8a: (Segmentation:26+ somites, RNA in situ); (Segmentation:20-25 somites, RNA in situ); 2 more
- fzd9b: (Segmentation:14-19 somites, RNA in situ) PMID:23349976
- gabra2a: (Segmentation:20-25 somites, RNA in situ) PMID:29124181; (Segmentation:14-19 somites, RNA in situ) PMID:29124181; 1 more
- gad1b: (Segmentation:20-25 somites, RNA in situ); (Segmentation:26+ somites, RNA in situ); 1 more
- gadd45gb.1: (Segmentation:14-19 somites, RNA in situ)
- gap43: (Segmentation:14-19 somites, RNA in situ)
- gapdhs: (Pharyngula:Prim-5, RNA in situ); (Segmentation:14-19 somites, RNA in situ); 2 more
- gas2l3: (Pharyngula:Prim-5, RNA in situ) PMID:25131197
- gas6: (Segmentation:20-25 somites, RNA in situ); (Segmentation:26+ somites, RNA in situ); 1 more
- gata2a: (Segmentation:20-25 somites, RNA in situ) PMID:17045256; (Pharyngula:Prim-5, RNA in situ) PMID:32054973
- gata3: (Segmentation:20-25 somites, RNA in situ); (Segmentation:26+ somites, RNA in situ); 2 more
- gbx1: (Pharyngula:Prim-5, RNA in situ); (Segmentation:26+ somites, RNA in situ); 2 more
- gbx2: (Segmentation:20-25 somites, RNA in situ)
- gdf6a: (Segmentation:26+ somites, RNA in situ) PMID:7734395; (Pharyngula:Prim-5, RNA in situ) PMID:15753045; 3 more
- gfap: (Segmentation:14-19 somites, RNA in situ); (Pharyngula:Prim-5, RNA in situ); 2 more
- gipc1: (Pharyngula:Prim-5, RNA in situ) PMID:16740480
- gipc2: (Segmentation:26+ somites, RNA in situ); (Pharyngula:Prim-5, RNA in situ); 1 more
- gjc4b: (Segmentation:26+ somites, RNA in situ); (Pharyngula:Prim-5, RNA in situ); 1 more
- gjd2b: (Segmentation:26+ somites, RNA in situ); (Segmentation:20-25 somites, RNA in situ); 1 more
- gli1: (Segmentation:20-25 somites, RNA in situ) PMID:15890329
- gli2b: (Segmentation:14-19 somites, RNA in situ) PMID:15614761
- glud1a: (Pharyngula:Prim-5, RNA in situ); (Segmentation:20-25 somites, RNA in situ); 1 more
- gmnn: (Segmentation:20-25 somites, RNA in situ); (Pharyngula:Prim-5, RNA in situ); 1 more
- gnai2b: (Segmentation:20-25 somites, RNA in situ); (Pharyngula:Prim-5, RNA in situ); 1 more
- gpia: (Pharyngula:Prim-5, RNA in situ); (Segmentation:20-25 somites, RNA in situ); 1 more
- gpm6aa: (Segmentation:14-19 somites, RNA in situ) PMID:16289898
- gpr161a: (Segmentation:14-19 somites, RNA in situ) PMID:31884103
- gpr161b: (Segmentation:14-19 somites, RNA in situ) PMID:31884103
- gpr22a: (Segmentation:26+ somites, RNA in situ); (Pharyngula:Prim-5, RNA in situ); 1 more
- gpt2: (Segmentation:14-19 somites, RNA in situ)
- greb1: (Pharyngula:Prim-5, RNA in situ); (Segmentation:20-25 somites, RNA in situ); 2 more
- grem1a: (Segmentation:14-19 somites, RNA in situ) PMID:15749084; (Pharyngula:Prim-5, RNA in situ) PMID:15749084
- grhl2b (grainyhead like transcription factor 2b): (Segmentation:14-19 somites, RNA in situ) PMID:22223680
- grin1a: (Pharyngula:Prim-5, RNA in situ) PMID:19005681
- gsna: (Pharyngula:Prim-5, RNA in situ); (Segmentation:26+ somites, RNA in situ); 2 more
- guk1a: (Pharyngula:Prim-5, RNA in situ); (Segmentation:26+ somites, RNA in situ); 1 more
- hapln1a: (Segmentation:14-19 somites, RNA in situ) PMID:19267601
- has2: (Pharyngula:Prim-5, RNA in situ); (Segmentation:26+ somites, RNA in situ); 1 more
- helb: (Segmentation:26+ somites, RNA in situ); (Pharyngula:Prim-5, RNA in situ); 1 more

Identifier: ZFA:0001135
Parent terms: is a anatomical entity; is a portion of tissue
Child terms with annotated genes: floor plate neural tube (24); lateral wall neural tube (2); roof plate neural tube region (5); posterior neural tube (195); anterior neural tube (718); midbrain hindbrain boundary neural tube (7)
